Organism: Xenopus tropicalis
Source: Alliance of Genome Resources disease annotations
Evidence codes: IEA electronic annotation

Associated genes (1):
- cpt2: implicated via orthology, IEA based on CPT2 (Hsa)

Disease: carnitine palmitoyltransferase II deficiency
A lipid metabolism disorder characterized by an enzymatic defect that prevents long-chain fatty acids from being transported into the mitochondria.
Identifier: DOID:0060235
Synonyms: carnitine palmitoyl transferase 2 deficiency; carnitine palmitoyltransferase 2 deficiency; carnitine palmitoyltransferase deficiency type 2; CPT2 deficiency; CPT-II; CPT II deficiency
Parent terms: is a lipid metabolism disorder
